# LIMS1

Organism: Homo sapiens
Source: Harmonizome dataset Pathway Commons Protein-Protein Interactions
Set type: interacting protein
Association: protein-protein associations from low-throughput or high-throughput protein-protein interaction data
Measurement: association by data aggregation

LIM and senescent cell antigen-like domains 1. The protein encoded by this gene is an adaptor protein which contains five LIM domains, or double zinc fingers. The protein is likely involved in integrin signaling through its LIM domain-mediated interaction with integrin-linked kinase, found in focal adhesion plaques. It is also thought to act as a bridge linking integrin-linked kinase to NCK adaptor protein 2, which is involved in growth factor receptor kinase signaling pathways. Its localization to the periphery of spreading cells also suggests that this protein may play a role in integrin-mediated cell adhesion or spreading. Several transcript variants encoding different isoforms have been found for this gene. [provided by RefSeq, Jul 2010] (NCBI Entrez Gene Database, 3987)

Genes (1118):
DENND3, ERAL1, SLC25A10, EIF3L, PHACTR4, RPS3, OLA1, MTA3, RAB7A, ACTC1, RBM39, TWF1, RSU1, KCNG3, ITGAL, OXSR1, SRSF7, AP3B1, HNRNPD, ARAP1, CPSF4, TARDBP, DOCK5, GABRR1, TNFRSF18,
SAR1B, ARG1, PRRC2A, ADAMTS20, SNRPF, SRSF11, HNRNPH1, WAPL, CST4, CHEK1, ROCK2, NIBAN2, CNNM3, PLEC, ACTN1, PKP3, GNAS, TUBA4A, SMC1A, PARVB, ORC2, MUC3A, OPHN1, MYH14, DNAJA1,
SLK, SEC24C, HNRNPA1, RAB11A, SENP3, MYH9, CDC42, WDR33, RPL36, HNRNPAB, MSN, DDX19B, XRCC6, ERCC1, SHOC2, BABAM1, UBTF, SMARCC1, DHX58, MAPT, SNRPD1, KIF20B, S100A9, SF3A3, SQOR,
CAB39, NAP1L4, BRD2, SETX, ZNF568, COPB1, PFKM, MAP3K7, TIMM50, NUP93, METTL13, FANCD2, HNRNPA2B1, IGF2BP2, LGALS7B, SNRNP200, PLCE1, PDCD6IP, HDAC2, DRG1, DDX1, LRRC1, ZBTB18, ADD1, TRAK1,
TUBG1, COPS6, PRP4K, LRWD1, PRPF40A, HLTF, EPB41L3, ZC3H18, MATR3, SNX19, ARID4B, EBNA1BP2, TUBB6, SRP72, ITPK1, NCK2, FUBP1, GTF2I, CCT6A, RPS21, GATAD2B, FAF2, XRN2, WDR18, STAG1,
KIF5B, HNRNPC, INSM1, UQCRFS1, MAX, PSMC3, SIN3A, MYBBP1A, NCAPD2, GTF3C1, BUB3, CCT4, FAF1, RPL12, SMCHD1, PRKAR1B, AKT1, CCM2L, UBA52, RALY, CDC5L, LAS1L, TLN2, RAC1, CNOT3,
VSNL1, SEPTIN7, DDX3X, PRR11, SF3B4, DDX42, AKR7A2, HAUS5, SMYD4, MFHAS1, ENAH, DENND6B, DHX9, CSE1L, USP39, H1-1, LOX, SNRPD2, PSMD13, HIC2, ATP5F1C, NRDC, DEPDC7, EIF3I, FYTTD1,
HNRNPR, TMPRSS11A, RRP1B, SSUH2, NF1, AGK, TAF2, CDV3, ARFGAP1, RIMS2, WDR6, PPP2R3B, STX7, ZZEF1, DDX23, ANXA4, SNRPB2, CFAP91, TTK, SQSTM1, SAMD9L, CARD10, CALD1, POLR3A, PELO,
TUBGCP4, PNKD, EIF2S2, MED12L, SMARCA2, MUC5AC, CCNT1, RIF1, PABPC1, CHERP, CYP2U1, PUM1, UPF1, HSPA6, GNA14, ABCA1, ELP1, WDFY3, POLG, KHDRBS1, SGO2, PSMD12, ETV3, PNN, GMPS,
EIF3B, POLE, SF3B1, ATM, TUBGCP2, SUPT16H, NOMO2, SSR1, ILF2, RPS25, EXOSC10, GULP1, CWC15, SND1, TRIM21, FOSL2, EZR, THAP1, PSMC2, SUMO1, PTBP2, PPA2, SPEN, RPL26L1, PPP1CA,
SNW1, RALGAPA1, TRMT1L, RPL13, BCAS2, NDC80, NDUFS3, G3BP1, STK24, RICTOR, MAP2K4, MYO15B, PHF6, UPF2, RNF2, EPB41L2, CDKN2AIP, NUP37, HADHB, API5, KPNA2, RPS27L, MORF4L2, U2AF1, H3-3A,
PPP2R1B, SNX12, HSPD1, TANC2, RPL4, MORF4L1, ACTR1A, LDHA, POLR3D, RPL3, ACACB, ACTG1, ZBTB40, IQGAP2, ECT2, NFIL3, KIF12, HK1, GTF3C2, SBNO2, DPM1, TNPO1, TUFM, CHD8, DDX21,
BAHCC1, SREK1, PSMA3, PITX2, KNL1, BRWD1, MYL12B, STRADA, RBBP8, PLK1, NFIC, ZNF354B, PCF11, TRABD2A, GPS2, RAB5A, SNRNP70, NELFB, KTI12, MDN1, CDC37, DDX19A, CDK3, PELP1, TMPO,
CCNB1, BUB1B, RAB5B, AFG2B, BRD7, NBN, WIZ, NPTX2, SEC61A1, JUN, SCYL2, CTNND1, USO1, RPL8, ARF4, ABCB1, CLP1, CAND1, TRIM28, TUBB3, CBFB, ETV6, ATAD3A, RBM10, HSPA1B,
TPR, ORC3, TXN, SF3B3, KLF10, NRG1, UNC45A, BTAF1, VTA1, USP24, RHOC, RCOR1, CCT7, BPTF, RBBP5, ACIN1, POLR1C, PURA, THOC2, KIFBP, PIP, PITPNB, RBM14, GSDME, EPPK1,
MLH1, CNOT12, RFX1, AHNAK2, MAP7, RPS6KA4, TAF15, NPR1, RPS14, GFPT1, HSP90AA1, USP48, SF3B2, TRAFD1, LRRC47, ATP2A2, MARK2, KANK2, MTRF1, PDS5B, FLNA, CPSF3, XYLT1, MAP7D1, EEF1A1,
RXRB, TRIO, RAD50, MAP2K3, MAGI1, HDLBP, TRAP1, PRPF19, RAD21, BUB1, HNRNPA3, FRMD6, NUCLEOLIN, ERCC6L, CSF1, RANBP2, TCP1, MVP, MYO1D, ZNF160, AP2A2, U2SURP, YY1, ANXA7, CAPG,
LENG9, PRPF8, RBFOX2, SEC23B, DNAJC13, PAXIP1, BRD4, COXFA4, ACTR2, HACL2, MCTP2, COPS3, PLEKHH1, SMC4, EDC4, ARGLU1, FZD10, PLOD2, NPM1, COPA, GOLGB1, USP36, XPO5, DOCK2, GTPBP1,
SNRPA, EPB41, BRD10, ATP6V1D, PHF20, CLN6, SRSF1, AIFM2, SRP68, TBL1XR1, EXOC5, ANAPC7, HOXB5, BRD8, ZNF740, KIF23, POLD1, DSP, H2BC14, NUP107, CPNE3, SF3A2, SRSF4, EIF3E, PADI2,
RNF130, NFKB2, UMPS, PRPF3, NPC1L1, INTS13, TRRAP, ACACA, KIF21A, SMURF1, PSMD1, ANAPC1, PPIP5K2, PGD, RBM7, ZNF326, YAF2, INTS3, LUZP1, VASP, IPO7, LRRC40, KMT2A, PREX2, SMC6,
CAD, NAT10, NUP153, PRKDC, SMC2, NR2F2, EHMT2, TRPM1, SNUPN, EIF2S1, CTR9, LBX2, AIFM1, C4A, IRS4, CDC73, NEDD8, CHD1L, SART1, TUBA3E, RACGAP1, ANXA11, DYNC1LI1, POLR2B, PCNT,
GEMIN4, RNF32-DT, LRP1B, EXOC2, FLNC, CDC42BPB, HIP1R, KANSL1, UBE2S, KIF5A, RFX7, PTBP3, SRSF3, HNRNPF, CSTF3, SRRM1, TECR, PDHA2, CDK9, RTCB, CUL1, HNRNPK, SDF4, NONO, NSUN5,
AFG2A, MBD3, INTS6, ARF1, LPXN, DDX5, EIF4A3, TUBB, HAUS7, TRUB1, SUCLG1, NSF, TRIP13, MAST4, ARHGEF1, RPS18, TBL2, PAK1, MCM4, RACK1, EWSR1, GSPT1, INTS8, MTA2, DYNC1LI2,
APOL2, SFI1, RNF17, ZFHX3, TEX2, CSRP3, DDX46, AKAP8, EIF4A1, SYMPK, RPS19, XPO6, ABCF1, CLINT1, LIMS2, PWP1, ACP6, UBC, FASTKD1, YLPM1, SNRPE, CCT2, HNF4A, PDLIM7, RANGAP1,
GEMIN5, CCN2, PPFIA1, EEFSEC, TSG101, PFDN2, MYC, PTBP1, STK11, EIF4A2, QPCTL, EP400, IL1B, ZNF586, SUCLG2, KPNB1, AURKB, PSMC5, DIAPH1, SORBS1, SEPTIN11, HIRA, SHANK2, ZMYM4, RHOT2,
PBRM1, CEP55, PUF60, CAVIN3, RUNX2, MAGED1, FMR1, PSTPIP2, FAM117B, UCHL5, SMTN, RAB5C, VPS4B, NUP98, SH3RF1, BID, EPC1, RAB8A, SACS, STUB1, GET3, SEPTIN9, SMARCC2, PRCC, HBS1L,
SNAPC4, ZC3H7B, DDX41, NUF2, SHC1, RPL19, NR2C2, CTTN, NCOR1, RUVBL2, EXOC1, ABCA9, NEB, FLNB, RBM4, RUVBL1, GAPDH, NOLC1, INTS12, CLEC11A, RAB1A, DUSP15, RPL31, AP1B1, CACNA1G,
MPP2, SNX2, NUDT21, SMARCAD1, ELFN1, CDC26, CYBA, CTNNA1, HCFC2, LCN12, STRADB, MELK, AP4B1, HDAC1, TDG, SRSF5, MAP1A, RPL22, ARID1A, RAF1, TPP1, SSRP1, FRMPD4, DNAH8, CFL1,
TAF12, SEH1L, AURKA, CDC16, MRE11, RBBP4, SRP19, ZNF106, TNR, HTATSF1, STAB1, CNTN5, NUDC, HSPB1, ARHGEF2, NAV3, SEC31B, SRSF2, GTF3C4, MRGBP, TPX2, DDX17, WIPF1, WASF2, PDLIM4,
DDX39A, ZNF638, ARID5B, SEPTIN2, PSMC4, RAB11FIP5, BCL7C, KARS1, MCF2L2, RPS13, IQGAP1, PCBP1, TLN1, TNFAIP2, SCAF8, LUC7L2, VPS36, SF3A1, FUS, HNRNPM, NAIP, TUBB1, MTREX, DDB1, CROCC,
MACF1, TPH1, ARCN1, GATAD2A, IK, BICRA, SYNCRIP, MAP3K5, NELFCD, TOX4, EPS8L2, RPP30, SFPQ, LMO7, RPLP0, ANXA6, PABPN1, BCLAF1, ABCF3, DPF2, SMARCA5, EIF2B4, KDM1A, SCO2, RBMX,
COPZ1, DHX8, PEG3, RPAP3, H2AZ1, POLR3E, FN1, RAC2, DHX15, CNOT10, DDX51, DDX6, SNRPA1, UBE2M, SMARCA4, BLM, SUPV3L1, EIF5B, ARPC3, PPP2R1A, THOC1, PSMD2, ETF1, MIDEAS, H2AC4,
GTPBP4, CLASP1, MED4, ACTL6A, NIPBL, VKORC1, TGFBR1, RBM15, OBSCN, CSK, UBN1, KALRN, ARF5, AQR, EFTUD2, SEC23A, THRAP3, ABCE1, NCAPH, COPG2, HSP90AB1, ZBTB7C, PFKP, HOXA10, HSP90B1,
UBE2Q1, USP11, EXOC4, SRP54, ZNF541, CHD4, STAG2, RPL24, RHOT1, IPO5, GCN1, EIF3H, MYO18A, KIF2C, DOCK1, CAPZA1, SIPA1L3, MAGED2, CDC27, RBFA, SRP14, CCT3, MYL6, CNOT1, STAT3,
AKAP8L, ANXA1, HNRNPU, SRRM2, TNS2, SCRIB, POLR2A, CHD3, CPSF1, DACT1, PSMC1, PHGDH, MAD1L1, KPNA1, KIF27, ALPK3, HSD17B4, POP4, HNRNPA0, TMSB4X, TAF5L, EXOC7, ST6GALNAC6, TUBGCP3, BZW2,
SPTAN1, TMOD3, CPSF2, FASN, CCT5, AP3S1, ANLN, UBA1, VPS33B, PIK3R4, CDIPT, ILK, PLRG1, BRIX1, RFC2, MED12, SEC11C, NR2F6, PSMD3, COPS5, NACC1, PSMC6, PKN2, DIRAS2, RBM17,
DOCK8, MAP3K1, ATRX, AGPAT1, MARCKS, GTF3C3, EXOSC6, HUWE1, IPO9, SHROOM3, YEATS4, CKAP5, G3BP2, CENPV, RFC5, YWHAE, XKRX, RFC4, MX1, DCTN1, RFX5, UBA5, GPR158, HSPA8, POGZ,
MAGEB10, HELLS, MRPL14, CDK5RAP2, CDC20, EXOC3, MBIP, ILF3, GNB3, SMC3, CNOT4, RING1, PLA2G4A, CDC42EP1, RIOK1, KIF11, CTBP1, NCOR2, PRPF6, DNM2, IMMT, DIAPH3, TIAL1, TRIP12, DNAJB12,
UBL4A, APBB1IP, IL16, ADNP, VRK1, PPM1D, FZR1, CD9, MAP2K7, ATR, GBE1, CCT8, RPL7A, CHAF1B, WDR5, RAE1, ABRA, PKM, PCBP2, RAG1, MIB1, ATP5PO, PICALM, OSR2, COPG1,
CDK1, MED16, KIAA0319, EHD4, ADAMTS9, TMEM131L, FHOD1, U2AF2, CHD7, LMNA, DCTN2, CLTC, RAVER1, KIF4A, SNRNP40, GLUD1, RPS2, CDC23, EHD1, PRKAG1, ZNF703, PRG4, DDX24, PFKL, OTUD4,
ZC3HC1, VPS33A, CDK12, PML, MLKL, ARFGEF2, UBE2N, MYL6B, EHMT1, TAF9, LDLRAP1, WRNIP1, DDX47, HLA-A, SMARCD1, ARFIP1, DIP2B, PARP4, BAZ1A, GSK3B, RPS6KB2, CPSF7, PSMD11, RAD18, PARP1,
SDHA, EIF4G2, SNRPD3, CNOT11, RPL23A, TAOK1, COPB2, GEMIN6, SMN2, FOXC2, FEN1, RBM45, TUBB4B, DYNC1H1, DNM1L, BZW1, MATN4, ANAPC2, TUBA1C, DTYMK, PAK4, ATXN10, MYL12A, GTF3C5, VPS51,
PARVA, SPTBN1, LGALS1, MRTFA, DDX39B, FERMT1, RPS16, ELAVL1, FIP1L1, AJAP1, RBBP7, EXOSC1, SERPINH1, MAP2K2, CLSTN1, VIM, NCAPG, ACTB, TRABD, LPCAT1, YTHDC2, SUGT1, MSH6, MAGEE2, DMAP1,
EIF3G, AHNAK, ELF2, ERP44, HSPA5, SHE, CSMD2, RPRD2, DYNLRB1, HSPA12A, FANCI, SPATA31H1, RRM1, INTS1, SRSF6, DIDO1, USP10, ERBIN, POLR2E, TTN, PALD1, EIF2S3, FERMT3, LONP1, KMT2D,
CALCOCO2, RUNX1, CKAP4, CEP170, YBX3, FANCM, HOXA1, FKBP5, PUM2, SMARCE1, RFC3, MSH2, TENM2, NUP155, SYNE1, EHHADH, SMARCB1, EIF2D

Link: http://www.ncbi.nlm.nih.gov/gene/3987
